Klebsiella terrigena: curated Gene Ontology annotations
Source: UniProt-GOA
Evidence codes: ISS sequence or structural similarity

phosphogluconate dehydrogenase (decarboxylating) activity (molecular function, GO:0004616)
- gnd (6-phosphogluconate dehydrogenase, decarboxylating): enables, ISS

pentose-phosphate shunt (biological process, GO:0006098)
- gnd: involved in, ISS
